Disease: pontocerebellar hypoplasia type 10
Species: Homo sapiens
Database: GenCC gene-disease validity submissions
Identifier: MONDO:0014349

Genes (1):
- CLP1 (cleavage factor polyribonucleotide kinase subunit 1): moderate (autosomal recessive, Ambry Genetics); limited (autosomal recessive, Labcorp Genetics (formerly Invitae)) PMID:24766809 PMID:24766810; supportive (autosomal recessive, Orphanet) PMID:24766809 PMID:24766810; strong (autosomal recessive, G2P) PMID:24766809
